superficial stratum of r1Tr
Mus musculus (genes given as human orthologs), Harmonizome dataset Allen Brain Atlas Adult Mouse Brain Tissue Gene Expression Profiles

Set type: tissue
Association: gene-tissue associations by differential expression of gene across tissues
Measurement: gene expression by in situ hybridization

High expression (527):
FITM2, ACKR3, ADORA3, ABHD16B, DNAI1, CCT8L2, ADAM30, PFDN4, MALSU1, DNM2, OR4K2, GDAP2, RBM18, TSPO2, SERPINA7, PTBP1, TESMIN, IRX3, DSCC1, ACMSD, LYPD5, NAE1, MNAT1, XAF1, NOG,
RMP64, BPIFB2, BEST1, GHRL, CCDC18, GDF2, TSEN2, LRIF1, FGD4, PKHD1, TRMT44, FPGS, SPDEF, SLMAP, RNF216, GGPS1, AP5Z1, APOH, PRAP1, TMEM52, PTH, OPTC, TTC21B, GPR68, FBXO36,
HPN, PTHLH, PARP12, TMPRSS7, SLC16A7, IRAG2, METTL16, PPP3R2, KIF1C, SPIRE2, RSBN1, TRMT10B, CCT6A, C6orf120, ZBTB12, VEGFA, CD300LB, JMY, ZMAT1, RHOBTB1, SAMD4A, L3MBTL4, NR6A1, WDR11, MARVELD3,
ATP9A, ARL9, NEUROG2, TSC1, PROX2, ZNF454, RAB10, NOP10, PRMT7, FKBP8, REG1B, SRPRA, PLOD2, UBAP1, ATP8B1, JMJD6, KIF27, RILP, CAVIN3, TMEM59L, CCDC120, INKA1, LDLRAD3, GLP2R, ARK2N,
MAGEA10, BMPR1A, POC1B, FHIP2A, SEPTIN14, MEIS3, TMEM267, SERF2, POLR2J, ZNF212, CBLC, KRTAP13-2, ISL2, DRAXIN, UBD, PLPP4, MTMR4, RNF24, FLI1, SOCS4, WNT7A, MYO1E, HNRNPH2, TMEM71, UBR7,
TOGARAM1, DOK3, UTP11, ARPC5L, MGAT3, ARFGEF2, SLC10A5, EGFL8, ZSWIM1, MOCOS, FDXACB1, TAF3, IFNA4, VIPAS39, NR1D2, VAX2, PCDHGB5, PCID2, TRIM14, CDK1, NLRP9, LYZL1, C2orf69, MYDGF, DNAJC18,
PCDHB11, B3GNT7, SRGAP1, ANKRD9, GNA14, NHLRC3, LRIG2, ZNF274, PEX7, UPK1A, PKIB, ATXN2, SLC6A17, THOC1, NEK4, KRT75, LY6G5C, G3BP2, NIPAL1, ADAP2, ZSWIM4, CCSER2, PLK4, S100A3, LBH,
MOB1B, ANXA9, ICE2, OR51I1, TCAP, FGF17, RUNX2, GJD3, UGT1A4, TRABD, IL12RB2, IL10RA, MMS22L, SLC35E1, SMC2, PDE1C, ACSL4, CENATAC, GPANK1, MARCHF1, ERH, JHY, TASL, PRR5L, GNPDA1,
GJA5, ANKRD16, C1orf162, SHARPIN, CARD19, GUCY2F, NDUFS6, PPIF, UFM1, CTNNAL1, ITIH4, HAO1, FKBP10, TDP2, APOOL, TGFBRAP1, PLEKHH2, MBTPS2, CPLANE2, OTOP2, EIF3E, FAF1, TMEM151B, AP1M1, SEC14L3,
CST6, FLYWCH1, TSPYL4, ZFP41, IQUB, SAP30L, NDUFB3, LRIG3, TMEM50B, CD72, CYTH4, GMNC, GAMT, SAT1, IL18R1, FOXP3, PWWP3B, TMEM202, TEAD2, NCBP3, XPO4, CSAD, ARFIP1, B4GALT2, OR2AG1,
NUP35, TAF1C, POLG2, ZNF182, KIF6, MYF6, ZCCHC4, PYCR3, IFT88, VPS33B, RHBDD3, MISP, ANKRD26, PXK, RANBP3, CD177, SUGT1, SPATA22, GK, MOB2, PTPRE, ZC4H2, TNNI2, PCGF3, HMGXB4,
PRDM15, MTA3, RAB38, MYOM2, TPRA1, FBXW5, ZMIZ1, C5orf46, WFDC9, CCDC14, TXK, PPA2, TNFRSF13B, DDA1, USP36, PGM3, UBE4B, JPT2, TKFC, SPATA6, APEX1, NECTIN4, PRKAA1, FNBP4, FBN2,
CA7, UBXN2A, SUPT4H1, PKD2L1, TERF2IP, SPR, CTR9, PAX5, ARHGDIB, SCAMP1, KIAA1614, PDGFD, HAS2, HSF4, GPN1, WDR27, CYP2R1, DPEP3, SGF29, ZRANB3, ATP5MG, RNASE1, ASXL2, COPS7B, SPACA4,
SHOX2, FAM120A, MYADML2, NOP53, DDX42, GGACT, UNKL, ZNF655, PDRG1, FCMR, AIFM1, OTUD6B, ACAT1, PEAR1, ITPRIP, RPL24, XCR1, SF3B4, CDH7, LTV1, SDR9C7, ERCC4, SMIM24, ZFYVE1, RORC,
NUDT2, PLA2G1B, GCM1, TLX3, FARSA, RBM39, POLR1E, CALCB, TEX13A, CFAP410, LGMN, PDCD10, RBMX, PXN, SLC12A2, PUF60, MRPL44, VEGFD, COX15, TIGD5, PLA2G2D, IFI44L, ACSF3, DNTTIP1, CD164L2,
SCRG1, TEX9, ZNF48, GPX4, ST8SIA6, MYO3A, PLEKHF2, RAD9B, GGH, CFL1, RBAK, ZBTB44, KANSL3, RANBP6, RUVBL1, KCNK10, COIL, RRN3, AAMDC, SPZ1, SLC16A11, LRRC1, ALKBH6, ECSCR, SERINC1,
S100A1, H2AJ, PRDM14, ZFYVE26, ZNF622, SIM1, BTBD6, DMP1, RAB9B, BLNK, WDR59, SP6, MKNK2, MFNG, SSTR3, ABRAXAS1, AZIN2, BRSK1, KIAA0825, WDR44, FABP2, NUP210L, RASL12, GHITM, THG1L,
CNTNAP1, ECM1, GRK6, ANKRD22, CERS2, HIF1AN, GSDMA, AP5S1, SPATA20, TMEM240, PHF10, TAF9B, RBL2, MVB12B, UGT2A3, LIPI, SLC19A2, NSUN3, RBM8A, PFKFB2, ZNF12, CIMIP5, SHLD2, NUP85, ACSM2A,
TOP1MT, SLC38A11, LEMD2, PYGO1, IHH, ZMYM1, GPAA1, LPIN3, ENAM, SPIDR, CD300A, EFR3A, ANKAR, ZCWPW2, TBX4, GOLPH3, HCCS, POU4F2, TRAF3IP3, TTC8, LIMA1, KCNT1, SPATA46, SEH1L, FAP,
KCNK15, CGRRF1, FAM228B, DHX38, SLC10A6, PSCA, DNMBP, TSC22D2, RASSF5, GSC, KCTD18, PHPT1, HP1BP3, ABTB2, FKBP7, PPY, HAPLN1, CPEB3, KLHL22, SLC10A2, PSTK, ZKSCAN1, RBP2, SDHAF2, DHRS1,
CABLES2, DGLUCY, RERE, TMEM243, EEF1AKMT1, ANAPC11, TATDN2, STK35, AHCYL1, TBX22, SP110, WNT11, GRXCR1, ATP12A, CEP250, NHLRC2, DIPK2A, QTRT2, BANF1, PHTF1, DHX57, ARIH2, ABCG1, OIT3, CCDC6,
LRP2BP, VGLL2

Low expression (420):
HNF4G CNTLN DTL DEFB116 CCNB2 RFX3 LSM1 UNG PHETA2 EFCC1 TRIM27 KIF18A CEACAM19 MICU2 DNAL1 STX12 ZW10 SSPN TXN2 DOCK7 CRBN PTPN1 PCDH9 MAPK1IP1L POU5F1
SLFNL1 CREB3L1 FASTKD5 DDN THAP2 CFAP251 NDUFB10 ETFDH NEK5 TICAM1 PCK2 TGM6 BMP3 KRTCAP2 CEP57 GRK4 HSD17B14 C6orf141 ZC2HC1B C10orf62 C1orf210 LIPK CD300LG PLEKHM3 TEX46
DNAH2 PTX3 LSP1 IL7R DMRTA1 SULF1 RAMP1 HEMGN FST PLXNC1 CEP112 TNFSF18 ABHD17C SCN7A GEMIN5 KRT81 TMEM132D RIN3 PTPRT WDR74 ATOH8 HSPA2 HYCC1 ANKRD39 OR10Q1
SLC16A3 ZNF560 LENG1 CLRN3 SLC22A23 PODNL1 HSF2 ASPM GRHL2 C8orf74 PNRC2 MSR1 TRUB1 GPC3 DCX LRRC30 SLC10A1 NT5DC1 UBA1 PKD1L2 PRPH2 RFC1 VKORC1 TMEM38A CRABP2
NEXN MAEL FBXL7 CLDN23 HNF1A HAUS2 WBP2NL TMEM237 PTGS2 OTULINL BIRC3 MNX1 ISLR2 PJA2 MS4A13 COPZ1 PMS1 TMEM38B EBI3 RPL30 ZNF512B RNF151 CEP89 SKAP1 ASF1A
RNF186 SPACA1 SPEF1 TBC1D8B RGS9BP TRIM8 ECI1 LTF DPYD LIPH TMEM54 LCN12 CYSLTR2 TMEM236 LAT2 UTF1 RRAS HFM1 GSTM1 VHL NAB2 ODAM FARS2 TBC1D32 ATG9B
CPNE8 NEK8 CETN3 FLRT1 PMEPA1 TAC3 MAP3K2 CTBP1 PRRX1 ZNF593 HDAC10 MEIG1 AP1G1 TMEM119 RAVER1 MCM2 CXCR4 OR4C45 EMILIN3 TMEM64 GPR179 ITGA1 MARCO RBM15 RAB11FIP3
IL21R XKR5 SPATA31G1 ABCB4 BEND3 TYRP1 MMD2 NTRK2 KDM8 CCL13 OR10V1 WFDC5 TFAM VIPR1 PBK RPP21 TBXT PRR9 XKR9 ARL15 CAPSL ZNF341 CFAP298 MCM8 FOXG1
PIK3CG ACVR2B ITIH1 PUS3 TTLL10 CCR10 RIPK3 LRRC57 MKRN2OS CIMAP1D TRMT1L MORN1 RRAS2 CTC1 ADAMTS15 ESS2 GTF2A1 CYTH2 GATA3 OSGIN2 TECPR2 RCOR2 R3HDM1 TESK1 SHCBP1L
TRIM39 RPS6KA6 PPP1R7 ZWINT PSORS1C2 EEF1B2 BBOX1 C12orf56 LUM BATF2 GNGT1 OR56A3 ADGRE1 CPSF6 MUSK DUSP14 CXCL2 PCSK4 PDK4 CCND1 OR4K5 PROK2 CCDC180 HTATIP2 FOXL1
RAB29 CCNJ TWIST2 CCDC97 PPP1R9A MAPK1 ARL6 GLT6D1 ALDH1B1 TOE1 UBE2K PRPF18 SLC37A2 EXOC7 MTCH1 ARK2C ALKBH8 CABP2 PRRC2B SLFN12L CASR SH3RF1 COBLL1 MAP9 MS4A7
DPY19L2 GPAT3 GUCY1B1 KPNB1 ZNF799 PCDHB5 EPS8L1 APEX2 SMARCD3 CMKLR2 SLC35B3 QPRT FAM76A ZBTB2 HTT TTC27 PSMA5 APOL6 DPY19L1 ABHD2 OR10W1 CDO1 ZNF628 TNR OR2T8
USP21 SPATA13 MRPL50 MAGEB5 CLEC4G ARPC3 PAXX RSPH3 F13A1 IL12RB1 KRT28 SETDB2 COQ8B SMAD2 STAU2 SNX13 SEZ6L HES1 CYB561D2 TGFB1I1 ZNF395 LHFPL1 ARL6IP5 NCCRP1 TSPAN31
FILIP1 SLC38A7 GTF2I TRPV6 SETBP1 GPC4 BTBD8 GPR19 ADAM10 ZNF790 PRDM5 KCNMB1 GRB2 POLDIP3 RPL27A CLINT1 NDC80 FOXF1 ATP5MC1 C2orf81 SPRED3 BCL3 NAGLU A1CF ZNF296
NEURL1B IRF8 AUNIP NEURL4 SYCE3 TMEM138 LYSET BRCA2 CNTNAP3 CPT1A LOC152586 COX17 ARL5B GAPT WNT6 HENMT1 GABRA2 CIB1 PELI1 ALPK1 PDE8A RIPPLY2 CYP7B1 CD300C ZDHHC22
AJUBA TMIGD1 MMP16 ZNF707 CCDC71L UCP1 CFAP100 DYRK2 TMEM151A PIGF ERCC8 PPIP5K2 SPATA7 ADCY6 SELP HOXB13 COPZ2 SSBP1 WDR86 PRKAB1 MIOS RPAP3 TADA2B ADGRB3 PUDP
SLCO6A1 ANKRD1 CPN1 LYPD6 LSM10 CERT1 CYYR1 OPN1LW TRIM21 MYO3B HELT ADH7 HSPA13 PPP1R2 HOXC6 ST6GALNAC3 VPS29 FANCB EXOC3 OSTM1
